Factor: TRPS1 (transcriptional repressor GATA binding 1) (part 11 of 14)
Species: Homo sapiens
Database: GTRD 20.06
Method: at least one ChIP-seq meta-cluster of the factor in the promoter, -1000 to +100 bp from the transcription start site

Bound genes, continued:
MIR6760, MIR6761, MIR6762, MIR6763, MIR6765, MIR6766, MIR6767, MIR6768, MIR6771, MIR6775, MIR6776, MIR6777, MIR6779, MIR6780A, MIR6781, MIR6782, MIR6783, MIR6784, MIR6790, MIR6794, MIR6797, MIR6799, MIR6801, MIR6802, MIR6803,
MIR6804, MIR6806, MIR6807, MIR6810, MIR6811, MIR6813, MIR6814, MIR6815, MIR6816, MIR6817, MIR6819, MIR6821, MIR6823, MIR6825, MIR6826, MIR6829, MIR6832, MIR6835, MIR6846, MIR6851, MIR6853, MIR6854, MIR6858, MIR6859-1, MIR6859-4,
MIR6860, MIR6864, MIR6868, MIR6871, MIR6874, MIR6876, MIR6877, MIR6881, MIR6882, MIR6885, MIR6889, MIR6891, MIR6892, MIR6893, MIR6894, MIR7-2, MIR7-3, MIR7-3HG, MIR7106, MIR7150, MIR7151, MIR7152, MIR7153, MIR7155, MIR7161,
MIR744, MIR759, MIR760, MIR762, MIR762HG, MIR769, MIR770, MIR7843, MIR7845, MIR7851, MIR7854, MIR7973-1, MIR7974, MIR7977, MIR8059, MIR8066, MIR8067, MIR8071-1, MIR8073, MIR8075, MIR8077, MIR8078, MIR8079, MIR8087, MIR8089,
MIR874, MIR875, MIR877, MIR885, MIR887, MIR9-1, MIR9-1HG, MIR9-3HG, MIR924HG, MIR93, MIR933, MIR941-1, MIR941-2, MIR941-3, MIR941-4, MIR941-5, MIR942, MIR95, MIR9500, MIR96, MIR99AHG, MIRLET7A2, MIRLET7D, MIRLET7E, MIRLET7G,
MIRLET7I, MIRLET7IHG, MIS12, MIS18A, MIS18A-AS1, MIS18BP1, MISFA, MISO1, MISP, MISP3, MITD1, MITF, MIX23, MIXL1, MKI67, MKKS, MKLN1, MKLN1-AS, MKNK1, MKNK1-AS1, MKNK2, MKRN1, MKRN2, MKRN2OS, MKRN3,
MKRN4P, MKRN7P, MKS1, MKX, MLANA, MLC1, MLEC, MLECP1, MLF1, MLF1-DT, MLF2, MLH1, MLH3, MLIP-IT1, MLKL, MLLT1, MLLT10, MLLT11, MLLT3, MLLT6, MLN, MLNR, MLPH, MLST8, MLX,
MLXIP, MLXIPL, MLYCD, MMAB, MMACHC, MMADHC, MMADHC-DT, MMD, MMD2, MME, MMEL1, MMEL1-AS1, MMGT1, MMP1, MMP10, MMP11, MMP12P1, MMP13, MMP14, MMP15, MMP16, MMP17, MMP19, MMP2, MMP20,
MMP21, MMP23A, MMP23B, MMP24, MMP24OS, MMP25, MMP28, MMP3, MMP7, MMP8, MMRN2, MMS19, MMS22L, MMUT, MN1, MNAT1, MND1, MNDA, MNMIP1, MNS1, MNT, MNX1, MNX1-AS2, MOAP1, MOB1A,
MOB1B, MOB2, MOB3A, MOB3B, MOB3C, MOB4, MOBP, MOCOS, MOCS1, MOCS2, MOCS2-DT, MOCS3, MOG, MOGAT1, MOGAT2, MOGAT3, MOGS, MOK, MON1A, MON1B, MON2, MON2-AS1, MORC1, MORC2, MORC2-AS1,
MORC3, MORC4, MORF4L1, MORF4L1P4, MORF4L2, MORN1, MORN2, MORN3, MORN4, MORN5, MOS, MOSMO, MOSPD1, MOSPD2, MOSPD3, MOV10, MOV10L1, MOXD1, MPC1, MPC1L, MPC2, MPDU1, MPDU1-AS1, MPDZ, MPG,
MPHOSPH10, MPHOSPH10P1, MPHOSPH6, MPHOSPH8, MPHOSPH9, MPI, MPIG6B, MPL, MPLKIP, MPND, MPO, MPP1, MPP2, MPP3, MPP4, MPP7, MPPE1, MPPED2, MPRIP, MPST, MPV17, MPV17L, MPV17L2, MPV17L2P1, MPZ,
MPZL1, MPZL2, MPZL3, MR1, MRAP, MRAP-AS1, MRAP2, MRAS, MRC1, MRC2, MRE11, MREG, MRFAP1, MRFAP1L1, MRFAP1L2, MRGBP, MRGPRD, MRGPRE, MRGPRF, MRGPRF-AS1, MRGPRG, MRGPRG-AS1, MRGPRX8P, MRI1, MRLN,
MRM1, MRM2, MRM3, MRM3P1, MRNIP, MRNIP-DT, MRO, MROH1, MROH2A, MROH2B, MROH3P, MROH5, MROH6, MROH7, MROH7-TTC4, MROH8, MRPL1, MRPL10, MRPL11, MRPL12, MRPL13, MRPL14, MRPL15, MRPL16, MRPL17,
MRPL18, MRPL19, MRPL2, MRPL20, MRPL20-AS1, MRPL21, MRPL22, MRPL24, MRPL27, MRPL28, MRPL2P1, MRPL3, MRPL30, MRPL32, MRPL33, MRPL34, MRPL35, MRPL35P4, MRPL36, MRPL37, MRPL38, MRPL39, MRPL4, MRPL40, MRPL40P1,
MRPL41, MRPL42, MRPL43, MRPL44, MRPL45, MRPL46, MRPL47, MRPL48, MRPL49, MRPL50, MRPL50P1, MRPL51, MRPL52, MRPL53, MRPL54, MRPL55, MRPL57, MRPL57P3, MRPL57P7, MRPL57P8, MRPL58, MRPL9, MRPS10, MRPS10P2, MRPS11,
MRPS12, MRPS14, MRPS15, MRPS16, MRPS16P3, MRPS17, MRPS17P1, MRPS18A, MRPS18B, MRPS18C, MRPS18CP7, MRPS2, MRPS21, MRPS22, MRPS23, MRPS24, MRPS25, MRPS26, MRPS27, MRPS28, MRPS30, MRPS30-DT, MRPS31, MRPS31P5, MRPS33,
MRPS34, MRPS35, MRPS5, MRPS6, MRPS6P1, MRPS7, MRPS9, MRRF, MRS2, MRS2P1, MRTFA, MRTFA-AS1, MRTFB, MRTO4, MS4A13, MS4A14, MS4A15, MS4A5, MS4A6E, MS4A7, MS4A8, MSANTD1, MSANTD2, MSANTD2-AS1, MSANTD2P1,
MSANTD3, MSANTD3-TMEFF1, MSANTD4, MSC, MSC-AS1, MSGN1, MSH2, MSH2-OT1, MSH3, MSH4, MSH5, MSH5-SAPCD1, MSH6, MSI1, MSI2, MSI2-AS1, MSL1, MSL2, MSL3, MSL3P1, MSLN, MSLNL, MSMB, MSMO1, MSMP,
MSN, MSR1, MSRA, MSRB1, MSRB2, MSRB3, MSS51, MST1, MST1L, MST1R, MSTO1, MSX1, MSX2, MT-ATP6, MT-ATP8, MT-CO1, MT-CO2, MT-CYB, MT-ND1, MT-ND2, MT-ND3, MT-ND4, MT-ND4L, MT-ND5, MT-ND6,
MT-RNR1, MT-RNR2, MT-TA, MT-TC, MT-TD, MT-TE, MT-TF, MT-TG, MT-TH, MT-TI, MT-TK, MT-TL1, MT-TL2, MT-TM, MT-TN, MT-TP, MT-TR, MT-TS1, MT-TS2, MT-TT, MT-TV, MT-TW, MT-TY, MT1A, MT1B,
MT1E, MT1F, MT1G, MT1H, MT1HL1, MT1IP, MT1JP, MT1M, MT1P3, MT1X, MT2A, MT3, MT4, MTA1, MTA1-DT, MTA2, MTA3, MTAP, MTARC1, MTARC2, MTATP6P1, MTATP6P15, MTATP6P19, MTATP6P20, MTATP6P23,
MTATP6P26, MTATP8P1, MTBP, MTCH1, MTCH2, MTCL1, MTCL2, MTCL3, MTCO1P14, MTCO1P20, MTCO1P23, MTCO1P25, MTCO1P27, MTCO1P31, MTCO1P4, MTCO1P47, MTCO1P49, MTCO2P12, MTCO2P19, MTCO2P20, MTCO2P25, MTCO2P27, MTCO2P34, MTCO2P4, MTCO3P12,
MTCO3P15, MTCO3P35, MTCO3P38, MTCO3P46, MTCP1, MTCYBP14, MTCYBP21, MTCYBP27, MTCYBP28, MTCYBP42, MTDH, MTDHP1, MTDHP2, MTDHP3, MTDHP4, MTDHP5, MTERF1, MTERF2, MTERF3, MTERF4, MTF1, MTF2, MTFMT, MTFP1, MTFR1,
MTFR1L, MTFR2, MTG1, MTG2, MTHFD1, MTHFD1L, MTHFD2, MTHFD2L, MTHFD2P1, MTHFD2P3, MTHFD2P7, MTHFR, MTHFS, MTHFSD, MTIF2, MTIF2P1, MTIF3, MTLN, MTM1, MTMR1, MTMR10, MTMR11, MTMR12, MTMR14, MTMR2,
MTMR3, MTMR4, MTMR6, MTMR7, MTMR9, MTMR9LP, MTNAP1, MTND1P14, MTND1P32, MTND1P33, MTND1P34, MTND1P5, MTND1P8, MTND2P12, MTND2P2, MTND2P23, MTND2P25, MTND2P28, MTND2P30, MTND2P33, MTND2P7, MTND2P8, MTND3P10, MTND3P23, MTND3P25,
MTND3P6, MTND3P8, MTND4LP11, MTND4LP14, MTND4LP21, MTND4LP30, MTND4LP7, MTND4P12, MTND4P14, MTND4P16, MTND4P26, MTND4P6, MTND5P11, MTND5P14, MTND5P18, MTND5P2, MTND5P31, MTND5P34, MTND6P4, MTNR1A, MTNR1B, MTO1, MTOR, MTPAP, MTPN,
MTR, MTRES1, MTREX, MTRF1, MTRF1L, MTRF1LP1, MTRFR, MTRR, MTSS1, MTSS2, MTTP, MTURN, MTUS1, MTUS1-DT, MTUS2, MTX1, MTX1LP, MTX2, MTX3, MUC1, MUC12, MUC12-AS1, MUC15, MUC16, MUC17,
MUC19, MUC20, MUC22, MUC3A, MUC4, MUC5AC, MUC5B, MUC6, MUC7, MUCL1, MUCL3, MUL1, MUS81, MUSK, MUTYH, MVB12A, MVB12B, MVD, MVK, MVP, MX1, MX2, MXD1, MXD3, MXD4,
MXI1, MXRA5, MXRA7, MXRA8, MYADM, MYADML, MYADML2, MYB, MYBBP1A, MYBL1, MYBL2, MYBPC1, MYBPC2, MYBPC3, MYBPH, MYBPHL, MYC, MYCBP, MYCBP2, MYCBP2-AS1, MYCBPAP, MYCL, MYCL-AS1, MYCN, MYCNOS,
MYCNUT, MYCT1, MYD88, MYDGF, MYEF2, MYEOV, MYF5, MYG1, MYH10, MYH11, MYH14, MYH16, MYH3, MYH7B, MYH9, MYH9-DT, MYL11, MYL12-AS1, MYL12A, MYL12B, MYL2, MYL3, MYL4, MYL5, MYL6,
MYL6B, MYL6B-AS1, MYL7, MYL9, MYLIP, MYLK, MYLK2, MYLK3, MYMK, MYNN, MYO10, MYO15A, MYO15B, MYO16, MYO18A, MYO18B, MYO19, MYO1A, MYO1B, MYO1B-AS1, MYO1C, MYO1D, MYO1E, MYO1F, MYO1G,
MYO1H, MYO3A, MYO3B, MYO3B-AS1, MYO5A, MYO5B, MYO5BP2, MYO5C, MYO6, MYO7A, MYO7B, MYO9A, MYO9B, MYOC, MYOCD, MYOCOS, MYOF, MYOG, MYOM1, MYOM2, MYOM3, MYORG, MYOT, MYOZ1, MYOZ3,
MYPN, MYPOP, MYRF, MYRFL, MYRIP, MYSM1, MYT1L, MYZAP, MZF1, MZT1, MZT2A, MZT2B, N4BP1, N4BP2, N4BP2L1, N4BP2L2, N4BP3, NAA10, NAA11, NAA15, NAA16, NAA20, NAA25, NAA30, NAA35,
NAA38, NAA40, NAA50, NAA50P2, NAA60, NAA80, NAAA, NAALAD2, NAALADL1, NAALADL2, NAB1, NAB1P1, NAB2, NABP1, NABP2, NACA, NACA2, NACA3P, NACA4P, NACAD, NACAP10, NACC1, NACC2, NADK, NADK2,
NADK2-AS1, NADSYN1, NAE1, NAF1, NAGA, NAGK, NAGLU, NAGPA, NAGPA-AS1, NAGS, NAIF1, NAIP, NALCN, NALCN-AS1, NALF1, NALF2, NALT1, NAMPT, NAMPT-AS1, NAMPTP1, NAMPTP2, NAMPTP3, NANOG, NANOGP6, NANOS1,
NANOS3, NANP, NANS, NAP1L1, NAP1L1P1, NAP1L2, NAP1L3, NAP1L4, NAP1L6P, NAPA, NAPB, NAPEPLD, NAPG, NAPRT, NAPSA, NAPSB, NARF, NARF-AS2, NARS1, NARS2, NARS2-AS1, NASP, NAT1, NAT10, NAT14,
NAT16, NAT9, NATD1, NAV1, NAV2, NAV2-AS3, NAV3, NAXD, NAXD-AS1, NAXE, NAXEP1, NBAS, NBDY, NBEA, NBEAL1, NBEAL2, NBEAP4, NBN, NBPF1, NBPF11, NBPF12, NBPF14, NBPF15, NBPF19, NBPF25P,
NBPF26, NBPF3, NBPF9, NBR1, NBR2, NCALD, NCAM1, NCAM1-AS2, NCAM2, NCAN, NCAPD2, NCAPD3, NCAPG, NCAPG2, NCAPH, NCAPH2, NCBP1, NCBP2, NCBP2AS2, NCBP3, NCCRP1, NCDN, NCEH1, NCF2, NCF4,
NCF4-AS1, NCK1, NCK1-DT, NCK2, NCKAP1, NCKAP1L, NCKAP5, NCKAP5-AS2, NCKAP5L, NCKIPSD, NCLN, NCMAP, NCOA1, NCOA2, NCOA3, NCOA4, NCOA5, NCOA5LP, NCOA6, NCOA7, NCOA7-AS1, NCOR1, NCOR2, NCR1, NCR2,
NCR3, NCR3LG1, NCS1, NCSTN, NDC1, NDC80, NDE1, NDEL1, NDFIP1, NDFIP2, NDFIP2-AS1, NDN, NDNF, NDOR1, NDRG1, NDRG2, NDRG3, NDRG4, NDST1, NDST2, NDST3, NDUFA1, NDUFA10, NDUFA11, NDUFA12,
NDUFA13, NDUFA2, NDUFA3, NDUFA3P4, NDUFA3P6, NDUFA5, NDUFA5P3, NDUFA6, NDUFA6-DT, NDUFA7, NDUFA8, NDUFA8P1, NDUFA9, NDUFA9P1, NDUFAB1, NDUFAB1P1, NDUFAF1, NDUFAF2, NDUFAF2P1, NDUFAF3, NDUFAF4, NDUFAF5, NDUFAF6, NDUFAF7, NDUFAF8,
NDUFB1, NDUFB10, NDUFB10P2, NDUFB11, NDUFB11P1, NDUFB2, NDUFB2-AS1, NDUFB2P1, NDUFB3, NDUFB4, NDUFB4P1, NDUFB4P10, NDUFB4P2, NDUFB4P3, NDUFB4P6, NDUFB4P8, NDUFB4P9, NDUFB5, NDUFB6, NDUFB7, NDUFB8, NDUFB8P1, NDUFB8P2, NDUFB9, NDUFB9P1,
NDUFC1, NDUFC2, NDUFC2-KCTD14, NDUFS1, NDUFS2, NDUFS3, NDUFS4, NDUFS5, NDUFS6, NDUFS7, NDUFS8, NDUFV1, NDUFV1-DT, NDUFV2, NDUFV2-AS1, NDUFV2P1, NDUFV3, NEAT1, NEB, NEBL, NECAB1, NECAB2, NECAB3, NECAP1, NECAP2,
NECTIN1, NECTIN1-AS1, NECTIN2, NECTIN2P1, NECTIN3, NECTIN4, NEDD1, NEDD4, NEDD4L, NEDD8, NEDD8-MDP1, NEDD9, NEFH, NEFHP1, NEFHP2, NEFL, NEFM, NEGR1, NEIL1, NEIL2, NEIL3, NEK1, NEK10, NEK11, NEK2,
NEK2-DT, NEK3, NEK4, NEK4P2, NEK5, NEK6, NEK7, NEK8, NEK9, NELFA, NELFB, NELFCD, NELFE, NELL1, NELL2, NEMF, NEMP1, NEMP2, NEMP2-DT, NENF, NENFP1, NENFP3, NEO1, NEPRO-AS1, NES,
NET1, NETO1, NETO2, NEU1, NEU2, NEU3, NEU4, NEURL1, NEURL1B, NEURL2, NEURL3, NEURL4, NEUROD1, NEUROD2, NEUROD4, NEUROG1, NEUROG2, NEUROG2-AS1, NEUROG3, NEXN, NEXN-AS1, NF1, NF1P12, NF2, NFAM1,
NFASC, NFAT5, NFATC1, NFATC2, NFATC2IP, NFATC2IP-AS1, NFATC3, NFATC4, NFE2, NFE2L1, NFE2L1-DT, NFE2L2, NFE2L3, NFIA, NFIA-AS1, NFIA-AS2, NFIB, NFIB-AS1, NFIC, NFIL3, NFIX, NFKB1, NFKB2, NFKBIA, NFKBIB,
NFKBID, NFKBIE, NFKBIL1, NFKBIZ, NFRKB, NFS1, NFU1, NFX1, NFXL1, NFYA, NFYB, NFYC, NGB, NGDN, NGEF, NGF, NGFR, NGFR-AS1, NGLY1, NGRN, NGRNP4, NHEG1, NHEJ1, NHERF1, NHERF2,
NHLH1, NHLH2, NHLRC1, NHLRC2, NHLRC3, NHP2, NHS, NHSL1, NHSL2, NHSL3, NIBAN1, NIBAN2, NIBAN3, NICN1, NICOL1, NID1, NID2, NIF3L1, NIFK, NIFK-AS1, NIFKP1, NIFKP2, NIFKP4, NIFKP5, NIFKP9,
NIM1K, NIN, NINJ1, NINJ2, NINJ2-AS1, NINL, NIP7, NIPA1, NIPA2, NIPA2P1, NIPAL1, NIPAL2, NIPAL3, NIPAL4, NIPBL, NIPSNAP1, NIPSNAP2, NIPSNAP3A, NIPSNAP3B, NISCH, NIT1, NIT2, NKAIN1, NKAIN2, NKAIN3,
NKAIN4, NKAP, NKAPD1, NKAPL, NKAPP1, NKD1, NKD2, NKILA, NKIRAS1, NKIRAS2, NKPD1, NKRF, NKTR, NKX1-2, NKX2-1, NKX2-2, NKX2-3, NKX2-5, NKX2-6, NKX2-8, NKX3-1, NKX3-2, NKX6-1, NKX6-2, NKX6-3,
NLE1, NLGN1, NLGN2, NLGN3, NLGN4X, NLK, NLN, NLRC3, NLRC5, NLRP1, NLRP12, NLRP13, NLRP14, NLRP2, NLRP2B, NLRP3, NLRP4, NLRP5, NLRP6, NLRP7, NLRP9, NLRX1, NMB, NMBR, NMD3,
NME1, NME1-NME2, NME2, NME3, NME4, NME5, NME6, NME7, NME9, NMI, NMNAT1, NMNAT2, NMNAT3, NMRAL1, NMRAL2P, NMRK1, NMRK2, NMT1, NMT2, NMTRQ-TTG12-1, NMU, NMUR1, NMUR2, NNAT, NNMT,
NNT, NOA1, NOAZFP, NOB1, NOC2L, NOC2LP1, NOC3L, NOC4L, NOCT, NOD1, NOD2, NODAL, NOG, NOL10, NOL11, NOL11P1, NOL12, NOL3, NOL4, NOL4L, NOL4L-AS1, NOL4L-DT, NOL6, NOL7, NOL8,
NOL8P1, NOL9, NOLC1, NOM1, NOMO1, NOMO2, NOMO3, NONO, NOP10, NOP14, NOP16, NOP2, NOP35P1, NOP53, NOP56, NOP56P2, NOP58, NOP9, NOPCHAP1, NORAD, NOS1, NOS1AP, NOS2, NOS2P1, NOS2P4,
NOS3, NOSIP, NOTCH1, NOTCH2, NOTCH2NLA, NOTCH2P1, NOTCH3, NOTCH4, NOTUM, NOVA1, NOVA1-DT, NOVA2, NOX4, NOX5, NOXA1, NOXO1, NPAP1, NPAP1P4, NPAP1P6, NPAS1, NPAS2, NPAS3, NPAS4, NPAT, NPB,
NPBWR2, NPC1, NPC1L1, NPC2, NPDC1, NPEPPS, NPEPPSP1, NPFF, NPFFR1, NPFFR2, NPHP1, NPHP3, NPHP3-ACAD11, NPHP3-AS1, NPHP4, NPHS1, NPHS2, NPIPA1, NPIPB14P, NPIPB2, NPIPB4, NPIPB7, NPIPB8, NPL, NPLOC4,
NPM1, NPM1P23, NPM1P36, NPM1P50, NPM2, NPM3, NPNT, NPPA, NPPA-AS1, NPPB, NPPC, NPR1, NPR2, NPR3, NPRL2, NPRL3, NPS, NPTN, NPTX1, NPTX2, NPTXR, NPW, NPY, NPY1R, NPY2R,
NPY5R, NQO1, NQO1-AS1, NQO1-DT, NQO2, NQO2-AS1, NR0B1, NR0B2, NR1D1, NR1D2, NR1H2, NR1H3, NR1I2, NR1I3, NR2C1, NR2C2, NR2C2AP, NR2E1, NR2E3, NR2F1, NR2F1-AS1, NR2F2, NR2F2-AS1, NR2F6, NR3C1,
NR3C1P1, NR3C2, NR4A1, NR4A1AS, NR4A2, NR4A3, NR5A1, NR5A2, NR6A1, NRAD1, NRARP, NRAS, NRAV, NRBF2, NRBP1, NRBP2, NRCAM, NRDC, NRDE2, NREP, NREPP1, NREPP2, NRF1, NRG1, NRG1-IT1,
NRG2, NRG3, NRG4, NRGN, NRIP1, NRIP2, NRIP3, NRIP3-DT, NRK, NRL, NRM, NRN1, NRN1L, NRP1, NRP2, NRROS, NRSN1, NRSN2, NRSN2-AS1, NRTN, NRXN1, NRXN1-DT, NRXN2, NRXN3, NSA2,
NSD1, NSD2, NSD3, NSDHL, NSFL1C, NSG1, NSG2, NSL1, NSMAF, NSMCE1, NSMCE1-DT, NSMCE2, NSMCE3, NSMCE4A, NSMF, NSRP1, NSRP1P1, NSUN2, NSUN3, NSUN4, NSUN5, NSUN6, NSUN7, NT5C, NT5C1A,
NT5C1B, NT5C2, NT5C3A, NT5C3AP1, NT5C3B, NT5DC1, NT5DC1P2, NT5DC2, NT5DC3, NT5DC4, NT5E, NT5M, NTAN1, NTAN1P2, NTAN1P3, NTAQ1, NTF3, NTF4, NTHL1, NTM, NTM-AS3, NTMT1, NTN1, NTN4, NTN5,
NTNG1, NTNG2, NTPCR, NTRAS, NTRK1, NTRK2, NTRK3, NTSR1, NTSR2, NUAK1, NUAK2, NUB1, NUBP1, NUBP2, NUBPL, NUCB1, NUCB1-AS1, NUCB2, NUCKS1, NUCLEOLIN, NUDC, NUDCD1, NUDCD2, NUDCD3, NUDT1,
NUDT10, NUDT11, NUDT12, NUDT13, NUDT14, NUDT15, NUDT16, NUDT16-DT, NUDT16L1, NUDT16L2P, NUDT17, NUDT18, NUDT19, NUDT19P4, NUDT19P5, NUDT19P6, NUDT2, NUDT21, NUDT22, NUDT3, NUDT4, NUDT5, NUDT6, NUDT7, NUDT8,
NUDT9, NUF2, NUFIP1, NUFIP2, NUMA1, NUMA1-AS1, NUMBL, NUP107, NUP133, NUP153, NUP155, NUP160, NUP188, NUP205, NUP210, NUP210L, NUP210P1, NUP214, NUP35, NUP37, NUP42, NUP43, NUP50, NUP50-DT, NUP54,
NUP58, NUP62, NUP62CL, NUP85, NUP88, NUP93, NUP93-DT, NUP98, NUPR1, NUS1, NUSAP1, NUTF2, NUTF2P4, NUTF2P5, NUTF2P6, NUTM1, NUTM2A-AS1, NUTM2B-AS1, NVL, NWD1, NWD2, NXF1, NXF3, NXN, NXNL2,
NXPE1, NXPE3, NXPH1, NXPH2, NXPH3, NXPH4, NXT1, NXT2, NYAP1, NYAP2, NYNRIN, OAF, OARD1, OAS1, OAS2, OAS3, OASL, OASL2P, OAT, OAZ1, OAZ2, OAZ3, OBI1, OBI1-AS1, OBP2A,
OBP2B, OBSCN, OBSCN-AS1, OBSL1, OCA2, OCEL1, OCIAD1, OCIAD2, OCLM, OCLN, OCM, OCM2, OCRL, OCSTAMP, ODAD1, ODAD2, ODAD3, ODAD4, ODAM, ODC1, ODF1, ODF2, ODF2-AS1, ODF2L, ODF4,
ODR4, OFD1, OFD1P17, OGA, OGDH, OGDHL, OGFOD1, OGFOD2, OGFOD3, OGFR, OGFR-AS1, OGFRL1, OGG1, OGT, OIP5, OIP5-AS1, OLA1, OLA1P2, OLAH, OLFM1, OLFM2, OLFM3, OLFML1, OLFML2A, OLFML2B,
OLFML3, OLIG1, OLIG2, OLMALINC, OLR1, OMA1, OMP, ONECUT1, ONECUT2, ONECUT3, OOEP, OOEP-AS1, OOSP1P1, OPA1, OPA3, OPCML, OPHN1, OPLAH, OPN1LW, OPN3, OPN4, OPRD1, OPRK1, OPRL1, OPRM1,
OPTC, OPTN, OR10AD1, OR10AE3P, OR10AK1P, OR10B1P, OR10H1, OR10J2P, OR10J6P, OR10V1, OR11L1, OR12D3, OR13C8, OR13J1, OR13Z3P, OR14A16, OR14K1, OR1AB1P, OR1F1, OR1I1, OR1J1, OR1L1, OR2AQ1P, OR2AT2P, OR2B2,
OR2C1, OR2F2, OR2H1, OR2L1P, OR2Q1P, OR2T12, OR2V2, OR2W1-AS1, OR3A3, OR4B2P, OR4D10, OR4D11, OR4F14P, OR4F15, OR4G1P, OR4G3P, OR4K1, OR4K3, OR4N2, OR4S1, OR51F1, OR52A1, OR52B6, OR5A1, OR5AP2,
OR5BE1P, OR5BN2P, OR5BT1P, OR5C1, OR5J7P, OR5M10, OR5M5P, OR5M8, OR5P4P, OR5T1, OR6C1, OR6C65, OR6K1P, OR6K4P, OR7A19P, OR7A1P, OR7A5, OR7C1, OR7C2, OR7D4, OR7E100P, OR7E106P, OR7E109P, OR7E10P, OR7E110P,
OR7E122P, OR7E12P, OR7E130P, OR7E145P, OR7E14P, OR7E156P, OR7E159P, OR7E21P, OR7E23P, OR7E28P, OR7E29P, OR7E36P, OR7E38P, OR7E47P, OR7G2, OR8D4, OR8H2, OR8H3, OR8J2, OR8J3, OR8K4P, OR9G4, ORAI1, ORAI2, ORAI3,
ORC1, ORC2, ORC3, ORC4, ORC5, ORC6, ORM1, ORMDL1, ORMDL1P1, ORMDL2, ORMDL3, OS9, OSBP, OSBP2, OSBPL10, OSBPL10-AS1, OSBPL11, OSBPL1A, OSBPL3, OSBPL5, OSBPL6, OSBPL7, OSBPL8, OSBPL9, OSBPL9P3,
OSCAR, OSCP1, OSER1, OSER1-DT, OSGEP, OSGEPL1, OSGEPL1-AS1, OSGIN1, OSGIN2, OSM, OSMR, OSR1, OSR2, OST4, OSTC, OSTCP1, OSTF1, OSTM1, OSTM1-AS1, OSTN-AS1, OTC, OTOA, OTOF, OTOG, OTOP1,
OTOP1P1, OTOP2, OTOP3, OTOS, OTP, OTUB1, OTUB2, OTUD1, OTUD3, OTUD4, OTUD5, OTUD6A, OTUD6B, OTUD6B-AS1, OTUD7A, OTUD7B, OTULIN, OTULIN-DT, OTULINL, OTX1, OTX2, OTX2-AS1, OVAAL, OVCA2, OVCH1,
OVGP1, OVOL1, OVOL1-AS1, OVOL2, OVOL3, OVOS2P, OXA1L, OXA1L-DT, OXCT1, OXCT2, OXCT2P1, OXER1, OXGR1, OXLD1, OXNAD1, OXR1, OXSM, OXSR1, OXT, OXTR, P2RX1, P2RX2, P2RX4, P2RX5, P2RX5-TAX1BP3,
P2RX6, P2RX7, P2RY1, P2RY2, P2RY4, P2RY6, P2RY8, P3H1, P3H2, P3H2-AS1, P3H3, P3H4, P3R3URF, P3R3URF-PIK3R3, P4HA1, P4HA2, P4HA2-AS1, P4HA3, P4HA3-AS1, P4HB, P4HTM, PA2G4, PAAF1, PABIR1, PABIR2,
PABIR3, PABPC1, PABPC1L, PABPC3, PABPC4, PABPC4-AS1, PABPC4L, PABPC5, PABPC5-AS1, PABPN1, PABPN1L, PACC1, PACRG, PACRG-AS1, PACRGL, PACS1, PACS2, PACSIN1, PACSIN2, PACSIN3, PADI1, PADI2, PADI3, PADI4, PADI6,
PAEP, PAF1, PAFAH1B1, PAFAH1B2, PAFAH1B3, PAFAH2, PAG1, PAGE1, PAGE2, PAGE3, PAGE4, PAGE4P1, PAGE5, PAGR1, PAH, PAICS, PAIP1, PAIP2, PAIP2B, PAK1, PAK1IP1, PAK2, PAK3, PAK4, PAK5,
PAK6-AS1, PALB2, PALD1, PALLD, PALM, PALM2, PALM2AKAP2, PALM2AKAP2-AS1, PALM3, PALMD, PALS1, PALS2, PAM, PAM16, PAMR1, PAN2, PAN3, PANDAR, PANK1, PANK1-AS1, PANK2, PANK3, PANK3P1, PANK4, PANO1,
PANX1, PANX2, PANX3, PAOX, PAPLN, PAPOLA, PAPOLB, PAPOLG, PAPPA2, PAPSS1, PAPSS2, PAQR3, PAQR4, PAQR5, PAQR5-DT, PAQR6, PAQR7, PAQR8, PAQR9, PAQR9-AS1, PARAIL, PARD3, PARD3B, PARD6A, PARD6B,
PARD6G, PARD6G-AS1, PARG, PARGP1, PARK7, PARK7P1, PARL, PARLP1, PARLP2, PARM1, PARN, PARP1, PARP10, PARP11, PARP12, PARP14, PARP15, PARP16, PARP1P1, PARP2, PARP3, PARP4, PARP6, PARP8, PARP9,
PARPBP, PARS2, PART1, PARVA, PARVB, PARVG, PASD1, PASK, PATJ, PATL1, PATL1-DT, PATL2, PATZ1, PAWR, PAWRP1, PAX1, PAX2, PAX5, PAX6, PAX7, PAX8, PAX8-AS1, PAX9, PAXBP1, PAXBP1-AS1,
PAXIP1, PAXIP1-DT, PBDC1, PBK, PBLD, PBRM1, PBX1, PBX1-AS1, PBX2, PBX3, PBX4, PBXIP1, PC, PCARE, PCAT18, PCAT19, PCAT7, PCBD1, PCBD2, PCBP1, PCBP1-AS1, PCBP2, PCBP2P3, PCBP3, PCBP4,
PCCA, PCCB, PCDH1, PCDH10, PCDH10-DT, PCDH15, PCDH17, PCDH18, PCDH19, PCDH20, PCDH7, PCDH8, PCDH9, PCDHA1, PCDHA10, PCDHA11, PCDHA12, PCDHA14, PCDHA3, PCDHA9, PCDHAC1, PCDHAC2, PCDHB1-AS1, PCDHB15, PCDHB2,
PCDHB3, PCDHB4, PCDHB6, PCDHB9, PCDHGA1, PCDHGA11, PCDHGA5, PCDHGA7, PCDHGA8, PCDHGB1, PCDHGB3, PCDHGB4, PCDHGB5, PCDHGB6, PCDHGB7, PCDHGB8P, PCDHGB9P, PCDHGC3, PCDHGC4, PCED1A, PCED1B, PCED1B-AS1, PCED1CP, PCF11, PCGEM1,
PCGF1, PCGF2, PCGF3, PCGF3-AS1, PCGF5, PCGF6, PCHILR, PCID2, PCIF1, PCK1, PCK2, PCLAF, PCLO, PCM1, PCMT1, PCMTD1, PCMTD2, PCNA, PCNAP4, PCNP, PCNPP2, PCNT, PCNX1, PCNX2, PCNX3,
PCNX4, PCNX4-DT, PCOLCE, PCOLCE-AS1, PCOLCE2, PCOTH, PCP2, PCP4, PCP4L1, PCSK1, PCSK1N, PCSK2, PCSK4, PCSK5, PCSK6, PCSK7, PCSK9, PCTP, PCYOX1, PCYOX1L, PCYT1A, PCYT1B, PCYT2, PDAP1, PDCD1,
PDCD10, PDCD11, PDCD1LG2, PDCD2, PDCD2L, PDCD2P1, PDCD4, PDCD5, PDCD6, PDCD6IP, PDCD6IP-DT, PDCD6IPP2, PDCD7, PDCL, PDCL2, PDCL3, PDCL3P6, PDE11A, PDE1B, PDE1C, PDE2A, PDE2A-AS1, PDE3A, PDE3B, PDE4A,
PDE4B, PDE4C, PDE4D, PDE4D-AS1, PDE4DIP, PDE4DIPP6, PDE5A, PDE6A, PDE6B, PDE6D, PDE6G, PDE7A, PDE7B, PDE7B-AS1, PDE8A, PDE8B, PDE9A, PDE9A-AS1, PDF, PDGFA, PDGFA-DT, PDGFB, PDGFC, PDGFD, PDGFRA,
PDGFRB, PDGFRL, PDHA1, PDHA1P1, PDHA2, PDHB, PDHX, PDIA2, PDIA3, PDIA4, PDIA5, PDIA6, PDIK1L, PDK1, PDK2, PDK3, PDK4, PDLIM1, PDLIM2, PDLIM3, PDLIM4, PDLIM5, PDLIM7, PDP1, PDP2,
PDPK1, PDPN, PDPR, PDPR2P, PDRG1, PDS5A, PDS5B, PDSS1, PDSS2, PDX1, PDXDC1, PDXDC2P, PDXDC2P-NPIPB14P, PDXK, PDXP, PDXP-DT, PDYN, PDYN-AS1, PDZD11, PDZD2, PDZD4, PDZD7, PDZD8, PDZD9, PDZK1,
PDZK1IP1, PDZPH1P, PDZRN3, PDZRN4, PEA15, PEA15-AS1, PEAK1, PEAK3, PEAR1, PEBP1, PEBP4, PECAM1, PECR, PEDS1, PEDS1-UBE2V1, PEF1, PEG10, PEG13, PEG3, PELATON, PELI1, PELI2, PELI3, PELO, PELO-AS1,
PELP1, PELP1-DT, PEMT, PENK, PENK-AS1, PEPD, PER1, PER2, PER3, PERM1, PERP, PES1, PET100, PET117, PEX1, PEX10, PEX11A, PEX11B, PEX11G, PEX12, PEX13, PEX14, PEX16, PEX19, PEX2,
PEX26, PEX3, PEX39, PEX5, PEX5L, PEX5L-AS2, PEX6, PEX7, PFAS, PFDN1, PFDN2, PFDN4, PFDN4P1, PFDN4P3, PFDN5, PFDN6, PFKFB1, PFKFB2, PFKFB3, PFKFB3-AS1, PFKFB4, PFKL, PFKM, PFKP, PFKP-DT,
PFN1, PFN2, PFN3, PFN4, PGA5, PGAM1, PGAM1P1, PGAM1P11, PGAM1P5, PGAM1P6, PGAM2, PGAM4, PGAM5, PGAP1, PGAP2, PGAP3, PGAP4, PGAP6, PGBD1, PGBD2, PGBD3P4, PGBD4, PGBD5, PGBDF, PGC,
PGCKA1, PGD, PGF, PGGHG, PGGT1B, PGK1, PGK1P2, PGLS, PGLS-DT, PGLYRP2, PGLYRP4, PGM1, PGM2, PGM2L1, PGM3, PGM5, PGM5P2, PGP, PGPEP1, PGPEP1L, PGR, PGRMC1, PGRMC2, PGS1, PHACTR1,
PHACTR2, PHACTR2P1, PHACTR3, PHACTR3-AS1, PHACTR4, PHAF1, PHAX, PHB1, PHB2, PHC1, PHC2, PHC3, PHETA1, PHETA2, PHEX, PHEX-AS1, PHF1, PHF10, PHF11, PHF12, PHF13, PHF14, PHF19, PHF2, PHF20,
PHF20L1, PHF21A, PHF21B, PHF23, PHF24, PHF3, PHF5A, PHF5AP4, PHF6, PHF7, PHF8, PHGDH, PHIP, PHKA1, PHKA1-AS1, PHKA2, PHKB, PHKG1, PHKG1P1, PHKG1P3, PHKG2, PHLDA1, PHLDA1-AS1, PHLDA2, PHLDA3,
PHLDB1, PHLDB2, PHLDB3, PHLPP1, PHLPP2, PHOSPHO1, PHOSPHO2, PHOX2A, PHOX2B, PHOX2B-AS1, PHPT1, PHRF1, PHTF1, PHTF2, PHYH, PHYHD1, PHYHIP, PHYHIPL, PHYKPL, PI16, PI3, PI4K2A, PI4K2B, PI4KA, PI4KB,
PIANP, PIAS1, PIAS2, PIAS3, PIAS4, PIBF1, PICALM, PICART1, PICK1, PICSAR, PID1, PIDD1, PIERCE1, PIERCE2, PIEZO1, PIEZO1-AS1, PIEZO2, PIF1, PIGA, PIGB, PIGBOS1, PIGC, PIGF, PIGG, PIGH,
PIGK, PIGL, PIGM, PIGN, PIGO, PIGO-AS1, PIGP, PIGQ, PIGQP1, PIGR, PIGS, PIGT, PIGU, PIGV, PIGW, PIGX, PIGZ, PIH1D1, PIH1D2, PIK3AP1, PIK3C2A, PIK3C2B, PIK3C2G, PIK3C3, PIK3CA,
PIK3CA-DT, PIK3CB, PIK3CD, PIK3CD-AS2, PIK3CG, PIK3IP1, PIK3R1, PIK3R2, PIK3R3, PIK3R4, PIK3R5, PIK3R5-DT, PIKFYVE, PILRA, PILRB, PIM1, PIM2, PIM3, PIMREG, PIN1, PIN1-DT, PIN1P1, PIN4, PINK1, PINK1-AS,
PINLYP, PINX1, PIP, PIP4K2A, PIP4K2B, PIP4K2C, PIP4P1, PIP4P2, PIP5K1A, PIP5K1B, PIP5K1C, PIP5KL1, PIPOX, PIPSL, PIR, PIRAT1, PISD, PISRT1, PITHD1, PITPNA, PITPNA-AS1, PITPNB, PITPNC1, PITPNM1, PITPNM2,
PITPNM2-AS1, PITPNM3, PITRM1, PITRM1-AS1, PITX1, PITX1-AS1, PITX2, PITX3, PIWIL1, PIWIL2, PIWIL3, PIWIL4, PIWIL4-AS1, PJA1, PJA2, PJVK, PKD1, PKD1-AS1, PKD1L1, PKD1L2, PKD1P3, PKD1P6, PKD2, PKD2L2, PKDCC,
PKDREJ, PKHD1L1, PKIA, PKIA-AS1, PKIB, PKIG, PKLR, PKM, PKMP3, PKMYT1, PKN1, PKN2, PKN2-AS1, PKN3, PKNOX1, PKNOX2, PKNOX2-DT, PKP1, PKP2, PKP3, PKP4, PKP4-AS1, PLA2G10P1, PLA2G12A, PLA2G12B,
PLA2G15, PLA2G1B, PLA2G2C, PLA2G2D, PLA2G2E, PLA2G2F, PLA2G3, PLA2G4B, PLA2G4C, PLA2G4D, PLA2G4E, PLA2G4E-AS1, PLA2G4F, PLA2G5, PLA2G6, PLA2G7, PLA2R1, PLAA, PLAAT1, PLAAT2, PLAAT3, PLAAT4, PLAAT5, PLAC1, PLAC8,
PLAC9, PLAC9P1, PLAG1, PLAGL1, PLAGL2, PLAT, PLAU, PLAUR, PLB1, PLBD1, PLBD1-AS1, PLBD2, PLCB1-IT1, PLCB2, PLCB3, PLCB4, PLCD1, PLCD3, PLCD4, PLCG1, PLCH1, PLCH2, PLCL1, PLCL2, PLCXD1,
PLCXD2, PLCXD3, PLCZ1, PLD1, PLD2, PLD3, PLD4, PLD5, PLD6, PLEC, PLEK, PLEK2, PLEKHA1, PLEKHA2, PLEKHA3, PLEKHA4, PLEKHA5, PLEKHA6, PLEKHA7, PLEKHA8, PLEKHA8P1, PLEKHB1, PLEKHB2, PLEKHD1, PLEKHF1,
PLEKHF2, PLEKHG1, PLEKHG2, PLEKHG3, PLEKHG4, PLEKHG4B, PLEKHG5, PLEKHG6, PLEKHG7, PLEKHH1, PLEKHH2, PLEKHH3, PLEKHJ1, PLEKHM1, PLEKHM1P1, PLEKHM2, PLEKHM3, PLEKHN1, PLEKHO1, PLEKHO2, PLEKHS1, PLET1, PLGRKT, PLIN1, PLIN2,
PLIN3, PLIN4, PLIN5, PLK1, PLK2, PLK3, PLK4, PLK5, PLLP, PLOD1, PLOD2, PLOD3, PLP1, PLP2, PLPBP, PLPP1, PLPP2, PLPP3, PLPP4, PLPP5, PLPP6, PLPP7, PLPPR1, PLPPR2, PLPPR3,
PLPPR4, PLPPR5, PLPPR5-AS1, PLRG1, PLS1, PLS3, PLSCR1, PLSCR2, PLSCR3, PLSCR4, PLSCR5, PLTP, PLVAP, PLXDC1, PLXDC2, PLXNA1, PLXNA2, PLXNA3, PLXNA4, PLXNB1, PLXNB2, PLXNB3, PLXNC1, PLXNC1-AS1, PLXND1,
PM20D1, PM20D2, PMAIP1, PMCHL2, PMEL, PMEPA1, PMF1, PMF1-BGLAP, PMFBP1, PML, PMM1, PMP22, PMPCA, PMPCB, PMS1, PMS2, PMS2CL, PMS2P2, PMS2P3, PMS2P4, PMS2P5, PMS2P7, PMVK, PNCK, PNISR,
PNKD, PNKP, PNLDC1, PNLIPRP1, PNLIPRP2, PNLIPRP3, PNMA1, PNMA2, PNMA3, PNMA5, PNMA6E, PNMA8A, PNMA8B, PNMA8C, PNMT, PNN, PNN-AS1, PNO1, PNP, PNPLA1, PNPLA2, PNPLA3, PNPLA4, PNPLA6, PNPLA7,
PNPLA8, PNPO, PNPT1, PNRC1, PNRC1-DT, PNRC2, POC1A, POC1B-GALNT4, POC5, PODN, PODNL1, PODXL, PODXL2, POF1B, POFUT1, POFUT2, POFUT3, POFUT4, POGK, POGLUT1, POGLUT2, POGLUT3, POGZ, POLA1, POLA2,
POLB, POLD1, POLD2, POLD3, POLD4, POLDIP2, POLDIP3, POLE, POLE2, POLE3, POLE4, POLE4P1, POLG, POLG-DT, POLG2, POLH, POLI, POLK, POLL, POLM, POLN, POLQ, POLR1A, POLR1B, POLR1C,
POLR1E, POLR1F, POLR1G, POLR1H, POLR1HASP, POLR2B, POLR2C, POLR2D, POLR2E, POLR2F, POLR2F-AS1, POLR2G, POLR2H, POLR2I, POLR2J, POLR2J3-UPK3BL2, POLR2J4, POLR2K, POLR2L, POLR2LP1, POLR2M, POLR3A, POLR3B, POLR3C, POLR3D,
POLR3DP1, POLR3E, POLR3F, POLR3G, POLR3GL, POLR3H, POLR3K, POLRMT, POLRMTP1, POLRMTP2, POM121, POM121C, POM121L12, POM121L13P, POM121L2, POM121L3P, POM121L9P, POMC, POMGNT1, POMGNT2, POMK, POMP, POMT1, POMT2, POMZP3,
PON1, PON2, PON3, POP1, POP4, POP5, POP7, POPDC1, POPDC1-AS1, POPDC2, POPDC3, POR, PORCN, PORCN-DT, POT1, POTEA, POTEC, POTEF, POTEH, POU2AF1, POU2AF3, POU2F1, POU2F2, POU2F3, POU3F1,
POU3F2, POU3F3, POU3F4, POU4F1, POU4F2, POU4F3, POU5F1, POU5F1P3, POU5F1P4, POU5F1P6, POU5F2, POU6F1, POU6F2, PPA1, PPA2, PPAN, PPAN-P2RY11, PPARA, PPARD, PPARG, PPARGC1A, PPARGC1B, PPAT, PPATP1, PPCDC,
PPCS, PPDPF, PPEF1, PPEF1-AS1, PPEF2, PPFIA1, PPFIA2, PPFIA2-AS1, PPFIA2-AS2, PPFIA3, PPFIA4, PPFIBP1, PPFIBP2, PPHLN1, PPIA, PPIAP10, PPIAP20, PPIAP28, PPIAP44, PPIAP46, PPIAP56, PPIAP68, PPIAP69, PPIAP76, PPIAP81,
PPIAP83, PPIAP88, PPIB, PPIC, PPID, PPIE, PPIEL, PPIF, PPIG, PPIH, PPIL1, PPIL2, PPIL3, PPIL4, PPIL6, PPIP5K2, PPL, PPM1A, PPM1B, PPM1D, PPM1E, PPM1F, PPM1G, PPM1H, PPM1J,
PPM1K, PPM1K-DT, PPM1L, PPM1M, PPM1N, PPME1, PPOX, PPP1CA, PPP1CB, PPP1CC, PPP1R10, PPP1R11, PPP1R12A, PPP1R12A-AS1, PPP1R12B, PPP1R12C, PPP1R13B, PPP1R13B-DT, PPP1R13L, PPP1R14A, PPP1R14B, PPP1R14B-AS1, PPP1R14C, PPP1R14D, PPP1R15A,
PPP1R15B, PPP1R16A, PPP1R16B, PPP1R18, PPP1R1A, PPP1R1AP1, PPP1R1B, PPP1R1C, PPP1R2, PPP1R21, PPP1R26, PPP1R26-AS1, PPP1R26P1, PPP1R27, PPP1R2B, PPP1R2C, PPP1R35, PPP1R35-AS1, PPP1R36, PPP1R37, PPP1R3A, PPP1R3B, PPP1R3C, PPP1R3D, PPP1R3E,
PPP1R3F, PPP1R3G, PPP1R42, PPP1R7, PPP1R8, PPP1R9A, PPP1R9A-AS1, PPP1R9B, PPP2CA, PPP2CB, PPP2R1A, PPP2R1B, PPP2R2A, PPP2R2B, PPP2R2C, PPP2R2D, PPP2R3A, PPP2R3B, PPP2R3C, PPP2R5A, PPP2R5B, PPP2R5C, PPP2R5CP, PPP2R5D, PPP2R5E,
PPP3CA, PPP3CA-DT, PPP3CB, PPP3CB-AS1, PPP3CC, PPP3R1, PPP4C, PPP4R1, PPP4R2, PPP4R2P5, PPP4R3A, PPP4R3B, PPP4R3B-DT, PPP4R4, PPP5C, PPP5D1P, PPP6C, PPP6R1, PPP6R2, PPP6R3, PPRC1, PPT1, PPT2, PPT2-EGFL8, PPTC7,
PPWD1, PPY, PQBP1, PRAC1, PRAC2, PRADC1, PRADX, PRAF2, PRAG1, PRAM1, PRAME, PRAME-AS, PRAMEF18, PRAMEF20, PRANCR, PRAP1, PRB2, PRC1, PRC1-AS1, PRCC, PRCD, PRCP, PRCPP1, PRDM1, PRDM10,
PRDM10-DT, PRDM11, PRDM12, PRDM14, PRDM15, PRDM16, PRDM16-DT, PRDM2, PRDM4, PRDM5, PRDM6, PRDM6-AS1, PRDM8, PRDM8-AS1, PRDM9, PRDX1, PRDX2, PRDX3, PRDX4, PRDX5, PRDX6, PRDX6-AS1, PREB, PRECSIT, PRELID1,
PRELID1P1, PRELID1P7, PRELID2, PRELID3A, PRELID3B, PRELID3BP5, PRELP, PREP, PREP-AS1, PREPL, PREX1, PREX2, PRF1, PRG4, PRH1, PRH1-PRR4, PRICKLE1, PRICKLE2, PRICKLE2-AS3, PRICKLE2-DT, PRICKLE3, PRICKLE4, PRIM1, PRIM2, PRIMA1,
PRIMPOL, PRKAA1, PRKAA2, PRKAB1, PRKAB1-AS1, PRKAB2, PRKACA, PRKACB, PRKACG, PRKAG1, PRKAG2, PRKAG2-AS2, PRKAG3, PRKAR1A, PRKAR1B, PRKAR1B-AS1, PRKAR1B-AS2, PRKAR2A, PRKAR2A-AS1, PRKAR2B, PRKCA, PRKCB, PRKCD, PRKCE, PRKCG
